Lipoproteins, VLDL
Homo sapiens, Harmonizome dataset dbGAP Gene-Trait Associations

disease cluster belonging to disease group metabolic (Genetic Association Database)

Set type: trait
Association: gene-trait associations curated from genetic association studies
Measurement: genetic association by data aggregation from genome-wide association and other genetic association studies

Genes (86):
SPG7, MAPKAP1, GAS2, PART1, BPHL, SHROOM4, MIR99AHG, TCP1P2, CNTN4, PARP8, PXDNL, CACNB2, UBR3, SYT9, GRIK2, PPEF2, CENPF, ABCC4, MBD5, ZFHX4, KLHL14, MYO10, PTPRD, SEMA3C, MYO16,
MDGA2, GRIN2B, RAP1A, PCDH10, ITGA6, ORC3, FGD4, KCNMA1, PLCL2, XKR4, CDK8, ACVR2A, LPIN2, VEPH1, F13A1, AKR1E2, LTBP1, SUCLG2, CASC15, NEBL, BPGM, ELAPOR1, NRXN3, RBFOX1, MRPS35P3,
GPM6B, HIBADH, PCDH9, MEGF10, DMD, SEMA6D, KLHL29, CADPS, MAGOHB, ZNF385B, KAT14, GABRG2, CTNNA3, LRP1B, NCKAP5, DNM3, PDE1C, GREM2, EHF, CNTN6, SGCZ, CHPT1, EXOC5, DLG1, LAMA3,
FGF12, LRRC4C, DNAH5, STYK1, DEFB127, HSPA4L, TAF3, RNF150, LRBA, TTC41P, TRHDE
